# WP431 Nuclear receptors in lipid metabolism and toxicity

Organism: Mus musculus
Source: miEAA, miRWalk Pathways mature

microRNAs (15):
- mmu-let-7b-5p
- mmu-miR-17-5p
- mmu-miR-19b-3p
- mmu-miR-223-3p
- mmu-miR-24-3p
- mmu-miR-26a-5p
- mmu-miR-27a-3p
- mmu-miR-298-5p
- mmu-miR-301b-3p
- mmu-miR-33-5p
- mmu-miR-340-5p
- mmu-miR-425-5p
- mmu-miR-665-3p
- mmu-miR-758-3p
- mmu-miR-9-5p
